# SOX9 human tf ARCHS4 coexpression

Organism: Homo sapiens
Source: Enrichr library ARCHS4 TFs Coexp
Set type: genes whose expression correlates most with the named gene across public RNA-seq samples
Resource: http://amp.pharm.mssm.edu/archs4

Genes (299):
SALL1, ELOVL2, TRIB2, ITIH2, LYPD1, PYGO1, SLITRK2, MN1, KLHL23, LIPG, PMEPA1, DZIP1, NFAT5, FTO, DTX4, PTCH1, SORCS2, RELN, NR2F1, PLXNB1, CLASP2, SEZ6L, AFDN, ITGA2, BOC,
MARCKSL1, GPT2, HES1, DCTN5, HMGA2, DBI, CPNE2, SHC3, ZNF674, TFAP2C, DDR1, NCAN, RP5-1115A15.2, CSPG5, MARCKS, IRS1, CMIP, AS3MT, HIPK2, ABI2, RPL34P18, SRGAP2B, EMC3-AS1, HSP90AA1, IQUB,
PTGFRN, RP11-329J18.4, LRP4, FMNL2, MPPED2, APP, ETV5, CLCN3, BBOX1, DHFR2, ARL16, SLTM, INHBB, SOX21, CASK, EPHB2, BTBD9, DLG5, DCAF7, RAD21, ARHGAP5, ZNF704, FOXN4, DMRTC1B, RP11-5N19.3,
ZNRF3, EFNB1, TRPS1, TCF12, SOX2, ESCO2, POU3F2, VEPH1, VEGFA, SETBP1, SHOX, CHPF, KIF21A, SHB, SLC6A11, KLHDC8A, SLC4A4, PTPRZ1, FARP1, NFIA, RGMA, GLI3, JAG1, ABAT, SH3BP4,
TOMM20, TOP2A, NTM, STOX2, TTYH1, ANKRD6, SCRG1, KIF15, DIPK1C, TAB3, BCAM, CDH2, ASAP2, NXN, SPATA13, PLPP3, VANGL2, GRM5, RP11-382J24.2, LRIG1, SCN1A, NUSAP1, NBPF9, CREB5, OTOA,
PCDHGC3, PTPRK, RP11-775J23.2, CHST3, MYEF2, ADGRV1, JUN, CELSR2, ZCCHC8, FAT1, DYDC1, PHLPP1, IGF2, DDX50P1, RFTN2, DTNA, MASP1, MTSS2, SLC35F1, ZFP36L1, DCLK2, OBSL1, CFAP107, FGFR3, KLK14,
CTNND1, ATP1B2, UBXN2A, MPDZ, NOTUM, RFX3, EFNB2, MAP4K4, FGFBP3, PCDH8, ZBTB20, CLIP2, FOXA1, NFIX, ITGB8, POU3F3, CTD-2272G21.2, AGAP1, NCKAP5, ADGRG1, FABP7, PON2, CHD7, GPM6B, FJX1,
AUTS2, CAMSAP2, APBB2, TSC22D2, DYNC1LI2, GOLM1, ENTPD2, ARHGAP21, PARD3B, MATN3, MIR9-1HG, EFNA1, SHISA3, SMOC1, NTRK2, DMRTA2, CYP51A1P2, DPY19L1P1, TRIM2, NKD1, PEG3, GPR173, ZBTB18, CENPF, COL27A1,
RNF182, SLC35E3, MSX1, RP11-44D5.1, SGTB, KIF1B, SPIRE1, WWC1, BCAN, NES, SALL3, ID4, CADM4, IRX5, HEY1, ASPM, SRGAP3, TMEM178B, NEO1, SEMA4G, ZNF283, FAM181B, HMGCS1, TOX3, LIX1,
ZKSCAN1, AGT, RFX4, ELOBP4, DNAJB1, BTBD7, KCNK10, ARNT2, EN2, PARD3, PHYHIPL, QKI, HSPH1, PSRC1, SNCAIP, RP11-134E15.1, MEGF10, IGDCC3, SEPTIN11, EDNRB, VEZF1, NCAPGP1, PCDHGB6, EPN2, ADGRA3,
SPON1, TNPO2, SCD5, GPR62, ADGRB3, KCNJ10, ZNF462, POGZ, MAGI1, WSCD1, IGF2BP2, SERPINA5, NPAS2, SPRED2, LRP8, PMP2, RPSAP75, WEE1, DENND2B, TTYH3, NPAS3, TENM4, RASSF10, TRIL, CDC42EP4,
CA12, FZD3, FAM168A, GAS2L3, CORO2B, ARHGAP32, JAM2, C2orf72, ALDH7A1, DHRS2, RNF180, ADCYAP1R1, SPAG9, CTNND2, ILDR2, POU3F4, PTK2, STARD9, PTN, LMX1A, SLC1A3, BPIFB2, NTN1, NECTIN4
